iModulon: Curli iModulon
Species: Escherichia coli K-12 MG1655
Database: iModulonDB, dataset precise815
Regulator: BasR and Cra and Crp and CsgD and IHF and MlrA and OmpR and ppGpp and RcdA and CpxR and FliZ and H-NS and MqsA and BtsR and RcsAB and RstA
Category: Extracellular Structures
Overlap with the known regulon: precision 100%, recall 100%
Method: independent component analysis of an RNA expression compendium
Expression variance explained: 0.44%

Member genes:
- csgG (b1037): curli secretion channel [Cell wall/membrane/envelope biogenesis]
- csgF (b1038): curli assembly component [Function unknown]
- csgE (b1039): curli transport specificity factor [Function unknown]
- csgD (b1040): DNA-binding transcriptional dual regulator CsgD [Transcription]
